# HNF4A (hepatocyte nuclear factor 4 alpha)

Organism: Homo sapiens
Source: ChEA3 tissue library, other lower GI
Content: genes co-expressed with the factor in samples of this tissue

Co-expressed genes (300):
ISX, SLC39A5, USH1C, GATA6, VIL1, EPHX2, MYO7B, IL22RA1, CDX2, PLEKHA6, TMEM164, PKLR, UNC5CL, HEPH, ACSS1, TMT1B, DDC, MYH14, MAPK13, HNF1A, AKAP1, CORO2A, PLEKHG6, ST14, SLC7A7,
CDHR5, ALDH18A1, PTK2B, LGALS2, PTPRF, NHSL1, FGFR3, FGFR4, CEBPA, B3GNT3, DUSP16, MUC13, TMEM45B, C2orf72, XPNPEP2, ERBB3, LRP5, TMPRSS2, CHP2, MYORG, GPD1, LRATD1, TJP2, CGN, DOK4,
ANKS4B, PPARA, IGSF3, CLDN2, GATA5, PIK3C2B, CCL25, CRACD, FOXA3, MUC17, PRDM16, MYO7A, NHERF1, KBTBD11, HKDC1, SLC9A3, PLAGL2, ANPEP, SLC22A23, SIPA1L3, MTMR11, BTNL8, ACVR1B, RNF128, MEP1A,
TRIM14, AC009014.3, SLC27A2, MYO1D, NOL4L, TSPAN3, MST1, LGALS4, SLCO2B1, ABCC6, ABR, DHRS11, ATP8B1, OSBP2, SLC6A19, PPIP5K1, SUCLG2, CDH17, ERBB2, SLC6A20, SLC6A7, ARHGEF10L, F2RL1, PLCB3, VILL,
AC007325.2, NR1I2, FOXA1, GOLIM4, STX3, TEP1, PBLD, EPPK1, NEURL1, SERPINA1, MISP, BTNL3, INAVA, GUCY2C, MOGAT2, REG4, LMTK1, REEP6, ZNF511-PRAP1, MYO1A, AMN, NEO1, EPCAM, NEDD4L, RBP2,
POFUT1, ATP1A1, PITX2, NEUROG3, GSTA1, MNX1, CRYL1, TNFRSF11A, SEMA4G, PLA2G12B, FBXO2, C1orf116, VSTM2B, MAF, GCNT1, UCN3, ENPP7, AGT, MMP15, SFXN3, ATRN, ACE2, OTC, IL17RE, OGDH,
CASK, NEUROD1, CYP2S1, GIPC2, ALDH1B1, CLRN3, PRAG1, CELF3, PRR5L, ABCC2, WNK2, POF1B, CYP27A1, CHAT, C1orf115, TNIK, PLXNA2, CDHR2, MYO5B, OAT, EFNA2, MYRF, AFG3L2, CERK, CHST13,
ESPN, HEPACAM2, CAMSAP3, GSTM3P1, ATP9A, ZZEF1, PRR15L, PLEKHA7, ACO2, KCNK5, KLC4, SYNPO, SRC, MAMDC4, CRYBA2, PRKG2, P2RX1, NIPSNAP1, SLC5A12, CPS1, PCK2, NPC1L1, APOA1, NELL2, GUCD1,
ARHGAP27, SOX9, HADH, SMLR1, SCPEP1, CDK18, RFLNA, CHRM4, AGXT2, PDZD7, SCARB1, EPHB2, MYOM3, CAMK2N1, SEMA6A, PRODH, FCGRT, FMO1, TMEM150B, NFATC2, GALNT12, MYO18A, NET1, ST6GAL1, SCGN,
HMX3, FOXP4, RXRA, SLC36A1, SOWAHA, TMEM176A, NDRG1, ATOH1, PRXL2B, TNFRSF14, MFN2, CEBPG, CIB2, FCAMR, EPS8L3, GNA11, SCG2, ANXA13, ANO9, DGAT1, ITPR3, MAPKAPK3, EXOC3, RPS6KA1, ASS1,
LTA4H, EGF, DNASE1, TRIM21, ITM2C, CELP, SEMA6D, FARP2, UNC93A, TDP2, GPA33, SMIM24, RAB11FIP1, SLC46A3, TFF3, INSM1, ATP5F1A, ACOX2, NKX2-3, ATP1B3, TMEM176B, HMX2, SLC45A3, SYT13, ADGRG5,
ENC1, CMIP, NPTN, KHK, SMAD7, PDE3A, MLXIPL, PGM1, URAD, SH3BGRL2, IGSF9, PADI2, PIPOX, GNS, PGPEP1, A1CF, ARID3A, NECTIN1, NPNT, GALNT8, DAB1, UGT3A1, SLC2A2, B3GNT7, CFTR
